Organism: Caenorhabditis elegans
Source: Alliance of Genome Resources curated wild-type expression
Further genes annotated only to more specific terms: 416

Genes expressed here (67):
- acc-1 (Acetylcholine-gated chloride channel subunit acc-1;Ligand-gated ion channel 50): (Nematoda Life Stage, in situ reporter) PMID:26705699
- acc-4 (Acetylcholine-gated ion channel acc-4;Ligand-Gated ion Channel): (Nematoda Life Stage, in situ reporter) PMID:26705699
- acr-21 (AcetylCholine Receptor): (Nematoda Life Stage, in situ reporter) PMID:22119902
- aipr-1 (AIP/AIPL N-terminal FKBP-type PPIase domain-containing protein): (Nematoda Life Stage, in situ reporter) PMID:29123133
- apa-2 (AP-2 complex subunit alpha): (Nematoda Life Stage, in situ reporter) PMID:16049479
- calm-1 (EF-hand domain-containing protein): (Nematoda Life Stage, in situ reporter) PMID:23223309
- casy-1 (Calsyntenin C-terminal domain-containing protein;Secreted calsyntenin-1): (Nematoda Life Stage, in situ reporter) PMID:29529030
- ccch-1 (C3H1-type domain-containing protein): (Nematoda Life Stage, in situ reporter) PMID:21611156
- cho-1 (High-affinity choline transporter 1): (Nematoda Life Stage, in situ reporter) PMID:17603106; (Nematoda Life Stage, in situ reporter) PMID:16763028
- ckr-1 (G-protein coupled receptors family 1 profile domain-containing protein): (Nematoda Life Stage, in situ reporter) PMID:34766905
- ckr-2 (G-protein coupled receptors family 1 profile domain-containing protein): (Nematoda Life Stage, in situ reporter) PMID:21745640
- dbl-1 (Protein dbl-1): (Nematoda Life Stage, in situ reporter) PMID:25013968
- did-2 (Charged multivesicular body protein 1b): (Nematoda Life Stage, in situ reporter) PMID:16049479
- dop-1 (Dopamine receptor 1): (Nematoda Life Stage, in situ reporter) PMID:22629462
- dop-3 (Dopamine receptor 3): (Nematoda Life Stage, in situ reporter) PMID:24406377
- eat-6 (Sodium/potassium-transporting ATPase subunit alpha): (Nematoda Life Stage, in situ reporter) PMID:20442779
- eel-1 (HECT-type E3 ubiquitin transferase): (Nematoda Life Stage, in situ reporter) PMID:16049479; (Nematoda Life Stage, in situ reporter) PMID:28445732
- flp-18 (SVPGVLRF-amide 3): (Nematoda Life Stage, in situ reporter) PMID:23658528
- fmi-1 (Cadherin EGF LAG seven-pass G-type receptor fmi-1): (Nematoda Life Stage, in situ reporter) PMID:23376536
- gar-2 (G-protein coupled receptors family 1 profile domain-containing protein;Muscarinic acetylcholine receptor gar-2): (Nematoda Life Stage, in situ reporter) PMID:18614679
- gar-3 (Muscarinic acetylcholine receptor gar-3): (Nematoda Life Stage, in situ reporter) PMID:23986249
- gbb-1 (G-protein coupled receptors family 3 profile domain-containing protein;Gamma-aminobutyric acid type B receptor subunit 1): (Nematoda Life Stage, in situ reporter) PMID:18614679
- glb-10 (Globin domain-containing protein): (Nematoda Life Stage, in situ reporter) PMID:16049479
- grk-2 (G protein-coupled receptor kinase 2): (Nematoda Life Stage, in situ reporter) PMID:28968387
- hic-1 (Lens fiber membrane intrinsic protein): (Nematoda Life Stage, in situ reporter) PMID:30428353
- hpo-30 (Clc-like protein): (Nematoda Life Stage, in situ reporter) PMID:29950505
- ina-1 (Integrin alpha ina-1): (L4 larva Ce, in situ reporter) PMID:31461926; (L1 larva Ce, in situ reporter) PMID:31461926
- lev-9 (Protein lev-9): (Nematoda Life Stage, in situ reporter) PMID:19794415
- lgc-35 (Gamma-aminobutyric acid receptor subunit beta): (Nematoda Life Stage, in situ reporter) PMID:25673867
- lgc-46 (putative ligand-gated ion channel 46): (Nematoda Life Stage, in situ reporter) PMID:27782882
- lgc-55 (Ligand-Gated ion Channel): (Nematoda Life Stage, in situ reporter) PMID:22119902
- madd-4 (Protein madd-4): (Nematoda Life Stage, in situ reporter) PMID:22014523; (L1 larva Ce, in situ reporter) PMID:34019371
- mbl-1 (Muscleblind-like protein): (Nematoda Life Stage, in situ reporter) PMID:31322498
- mec-15 (F-box/WD repeat-containing protein mec-15): (Nematoda Life Stage, in situ reporter) PMID:23527112
- nab-1 (Neurabin-1): (Nematoda Life Stage, in situ reporter) PMID:16049479
- ncs-2 (Neuronal calcium sensor 2): (Nematoda Life Stage, in situ reporter) PMID:28494862
- nlg-1 (Carboxylesterase type B domain-containing protein;Neuroligin-1): (Nematoda Life Stage, in situ reporter) PMID:22859820
- nrx-1 (Neurexin-3-beta): (Nematoda Life Stage, in situ reporter) PMID:30039797
- oig-4 (Immunoglobulin domain-containing protein oig-4): (Nematoda Life Stage, in situ reporter) PMID:21252855
- pacs-1 (Phosphofurin acidic cluster sorting protein 2): (Nematoda Life Stage, in situ reporter) PMID:16049479
- pcdr-1 (Melatonin receptor pdcr-1): (Nematoda Life Stage, in situ reporter) PMID:30692178
- pkc-1 (Protein kinase C;Protein kinase C-like 1B): (Nematoda Life Stage, in situ reporter) PMID:17128266
- ric-7 (CRAL-TRIO domain-containing protein;DUF1336 domain-containing protein;uncharacterized protein): (Nematoda Life Stage, in situ reporter) PMID:22275875
- rig-3 (Neuronal immunoglobulin domain-containing protein rig-3): (Nematoda Life Stage, in situ reporter) PMID:21745641
- rsbp-1 (Abi_C domain-containing protein): (Nematoda Life Stage, in situ reporter) PMID:22629462
- skn-1 (BZIP domain-containing protein;Protein skinhead-1): (Nematoda Life Stage, in situ reporter) PMID:24453991
- snt-3 (C2 domain-containing protein): (Nematoda Life Stage, in situ reporter) PMID:33570571
- sphk-1 (Sphingosine kinase 1): (Nematoda Life Stage, in situ reporter) PMID:22588719
- srsx-28 (G-protein coupled receptors family 1 profile domain-containing protein): (Nematoda Life Stage, in situ reporter) PMID:29293491
- sup-1 (Protein SUP-1): (Nematoda Life Stage, in situ reporter) PMID:23051648
- tap-1 (TGF-beta-activated kinase 1 and MAP3K7-binding protein 1): (Nematoda Life Stage, in situ reporter) PMID:16049479
- tcab-1 (WD_REPEATS_REGION domain-containing protein): (Nematoda Life Stage, in situ reporter) PMID:28502804
- tmc-1 (Transmembrane channel-like protein 1): (Nematoda Life Stage, in situ reporter) PMID:22119902
- twk-13 (Potassium channel domain-containing protein): (Nematoda Life Stage, in situ reporter) PMID:22119902
- twk-40 (Potassium channel domain-containing protein): (Nematoda Life Stage, in situ reporter) PMID:22119902
- twk-43 (Potassium channel domain-containing protein): (Nematoda Life Stage, in situ reporter) PMID:22119902
- twk-7 (TWiK family of potassium channels protein 7): (Nematoda Life Stage, in situ reporter) PMID:22119902
- unc-16 (JNK-interacting protein): (Nematoda Life Stage, in situ reporter) PMID:24910101
- unc-17 (Vesicular acetylcholine transporter unc-17): (Nematoda Life Stage, in situ reporter) PMID:25407930
- unc-3 (Transcription factor unc-3): (Nematoda Life Stage, in situ reporter) PMID:28420711; (Nematoda Life Stage, in situ reporter) PMID:25790851
- unc-41 (Putative stoned B-like protein): (Nematoda Life Stage, in situ reporter) PMID:22808098
- unc-80 (Protein unc-80): (Nematoda Life Stage, in situ reporter) PMID:17825559
- vav-1 (Protein vav;Protein vav-1): (Nematoda Life Stage, in situ reporter) PMID:25412913
- wwp-1 (E3 ubiquitin-protein ligase wwp-1): (Nematoda Life Stage, in situ reporter) PMID:16049479
- ZC155.2 (Histone H2A/H2B/H3 domain-containing protein): (Nematoda Life Stage, in situ reporter) PMID:18284693
- zig-10 (Ig-like domain-containing protein): (fully-elongated embryo Ce, in situ reporter) PMID:26777275; (larva Ce, in situ reporter) PMID:26777275; 1 more
- ZK673.11 (Protein aurora borealis): (Nematoda Life Stage, in situ reporter) PMID:32078631

Structure: cholinergic neuron
neuron that uses vesicular acetylcholine as a neurotransmitter.
Identifier: WBbt:0006840
Parent terms: is a neuron
Child terms with annotated genes: M2 neuron (48); MC neuron (32); M5 neuron (42); M4 neuron (50); M1 neuron (39); DB neuron (90); DA neuron (109); VC neuron (76); AS neuron (63); VB neuron (86); VA neuron (96); SMD (92); SMB (39); SIB (47); SIA (60); SAB (55); SAA (44); HSN (155); SDQ (69); ALN (56); PLN (47); PCB (7); PCC (2); SPC (11); PHD (1)
